Gene list: Rous Sarcoma
Species: Homo sapiens
Database: Enrichr library DisGeNET
Set type: genes associated with a disease
Resource: https://www.disgenet.org

Genes (52):
- ACTB (actin beta)
- ADM (adrenomedullin)
- BRCA1 (BRCA1 DNA repair associated)
- BRD4 (bromodomain containing 4)
- CAP1 (cyclase associated actin cytoskeleton regulatory protein 1)
- CAV1 (caveolin 1)
- CDKN2A (cyclin dependent kinase inhibitor 2A)
- CEACAM5 (CEA cell adhesion molecule 5)
- CEBPZ (CCAAT enhancer binding protein zeta)
- CFTR (CF transmembrane conductance regulator)
- COL1A2 (collagen type I alpha 2 chain)
- CTAA1 (cataract, anterior polar 1)
- DMD (dystrophin)
- EGF (epidermal growth factor)
- FOLR1 (folate receptor alpha)
- GAPDH (glyceraldehyde-3-phosphate dehydrogenase)
- GH1 (growth hormone 1)
- GLB1 (galactosidase beta 1)
- GPX1 (glutathione peroxidase 1)
- HACD1 (3-hydroxyacyl-CoA dehydratase 1)
- HTR1A (5-hydroxytryptamine receptor 1A)
- KCNH2 (potassium voltage-gated channel subfamily H member 2)
- KLK1 (kallikrein 1)
- KNG1 (kininogen 1)
- LCK (LCK proto-oncogene, Src family tyrosine kinase)
- LDLR (low density lipoprotein receptor)
- LNPEP (leucyl and cystinyl aminopeptidase)
- MICA (MHC class I polypeptide-related sequence A)
- NPPA (natriuretic peptide A)
- PBX1 (PBX homeobox 1)
- PIK3CA (phosphatidylinositol-4,5-bisphosphate 3-kinase catalytic subunit alpha)
- PIK3CB (phosphatidylinositol-4,5-bisphosphate 3-kinase catalytic subunit beta)
- PIK3CD (phosphatidylinositol-4,5-bisphosphate 3-kinase catalytic subunit delta)
- PIK3CG (phosphatidylinositol-4,5-bisphosphate 3-kinase catalytic subunit gamma)
- PNP (purine nucleoside phosphorylase)
- POTEF (POTE ankyrin domain family member F)
- PRL (prolactin)
- RASA3 (RAS p21 protein activator 3)
- RPS27A (ribosomal protein S27a)
- SERPINB6 (serpin family B member 6)
- SFTPB (surfactant protein B)
- SLC7A1 (solute carrier family 7 member 1)
- SORBS1 (sorbin and SH3 domain containing 1)
- SPARC (secreted protein acidic and cysteine rich)
- SRC (SRC proto-oncogene, non-receptor tyrosine kinase)
- STEAP3 (STEAP3 metalloreductase)
- TGFA (transforming growth factor alpha)
- TGFB1 (transforming growth factor beta 1)
- TNPO3 (transportin 3)
- TRE-TTC3-1 (tRNA-Glu (anticodon TTC) 3-1)
- TREH (trehalase)
- UBC (ubiquitin C)
